Organism: Homo sapiens
Source: Enrichr library Orphanet Augmented 2021
Set type: genes associated with a disease
Resource: http://www.orphadata.org/

Genes (102):
- CLCA4 (chloride channel accessory 4)
- ADGRF4 (adhesion G protein-coupled receptor F4)
- PKP3 (plakophilin 3)
- KRT78 (keratin 78)
- SACK1B (scaffolding CK1 anchoring protein B)
- C19orf33 (chromosome 19 open reading frame 33)
- KRT16 (keratin 16)
- ALDH3A1 (aldehyde dehydrogenase 3 family member A1)
- PGLYRP3 (peptidoglycan recognition protein 3)
- KRT15 (keratin 15)
- ITGB6 (integrin subunit beta 6)
- KLK8 (kallikrein related peptidase 8)
- SPRR2A (small proline rich protein 2A)
- GJB3 (gap junction protein beta 3)
- GRB7 (growth factor receptor bound protein 7)
- DSG1 (desmoglein 1)
- SERPINB3 (serpin family B member 3)
- RBBP8NL (RBBP8 N-terminal like)
- KRT9 (keratin 9)
- TRIM29 (tripartite motif containing 29)
- LY6D (lymphocyte antigen 6 family member D)
- SULT2B1 (sulfotransferase family 2B member 1)
- SPRR3 (small proline rich protein 3)
- KRT6A (keratin 6A)
- DSG4 (desmoglein 4)
- IVL (involucrin)
- CALML5 (calmodulin like 5)
- KRT13 (keratin 13)
- DUOXA1 (dual oxidase maturation factor 1)
- CALML3 (calmodulin like 3)
- KRT24 (keratin 24)
- PKP1 (plakophilin 1)
- SPRR2D (small proline rich protein 2D)
- SPRR1B (small proline rich protein 1B)
- RAET1L (retinoic acid early transcript 1L)
- B3GNT3 (UDP-GlcNAc:betaGal beta-1,3-N-acetylglucosaminyltransferase 3)
- LIPH (lipase H)
- POF1B (POF1B actin binding protein)
- PGLYRP4 (peptidoglycan recognition protein 4)
- S100A2 (S100 calcium binding protein A2)
- CLCA2 (chloride channel accessory 2)
- UGT1A6 (UDP glucuronosyltransferase family 1 member A6)
- NECTIN4 (nectin cell adhesion molecule 4)
- FAM25BP (family with sequence similarity 25 member B, pseudogene)
- KRT16P6 (keratin 16 pseudogene 6)
- SPRR1A (small proline rich protein 1A)
- LGALS7B (galectin 7B)
- KPNA7 (karyopherin subunit alpha 7)
- C1orf116 (chromosome 1 open reading frame 116)
- FUT3 (fucosyltransferase 3 (Lewis blood group))
- SLC6A14 (solute carrier family 6 member 14)
- FOXN1 (forkhead box N1)
- SERPINB13 (serpin family B member 13)
- KRT4 (keratin 4)
- LGALS7 (galectin 7)
- GJB4 (gap junction protein beta 4)
- KRT6C (keratin 6C)
- DSG3 (desmoglein 3)
- TUBAL3 (tubulin alpha like 3)
- KRT14 (keratin 14)
- AKR1B10 (aldo-keto reductase family 1 member B10)
- KLK12 (kallikrein related peptidase 12)
- KRT17 (keratin 17)
- TMPRSS4 (transmembrane serine protease 4)
- PADI1 (peptidyl arginine deiminase 1)
- SCEL (sciellin)
- FAM25A (family with sequence similarity 25 member A)
- KRT6B (keratin 6B)
- S100A14 (S100 calcium binding protein A14)
- TMPRSS11F (transmembrane serine protease 11F)
- KRT12 (keratin 12)
- KLK5 (kallikrein related peptidase 5)
- COL17A1 (collagen type XVII alpha 1 chain)
- LAMB3 (laminin subunit beta 3)
- GJB5 (gap junction protein beta 5)
- KRT3 (keratin 3)
- SYT8 (synaptotagmin 8)
- KRT5 (keratin 5)
- OTOP2 (otopetrin 2)
- LIPK (lipase family member K)
- GPR15LG (G protein-coupled receptor 15 ligand)
- IGFL1 (IGF like family member 1)
- FGFBP1 (fibroblast growth factor binding protein 1)
- TNS4 (tensin 4)
- CEACAM5 (CEA cell adhesion molecule 5)
- IL22RA1 (interleukin 22 receptor subunit alpha 1)
- MST1R (macrophage stimulating 1 receptor)
- ANXA8 (annexin A8)
- GRHL3 (grainyhead like transcription factor 3)
- SERPINB5 (serpin family B member 5)
- RHOV (ras homolog family member V)
- MISP (mitotic spindle positioning)
- KRT76 (keratin 76)
- SDR16C5 (short chain dehydrogenase/reductase family 16C member 5)
- RPTN (repetin)
- FXYD3 (FXYD domain containing ion transport regulator 3)
- KRT16P3 (keratin 16 pseudogene 3)
- KLK13 (kallikrein related peptidase 13)
- SFN (stratifin)
- ANXA8L1 (annexin A8 like 1)
- EVPL (envoplakin)
- SPINK5 (serine peptidase inhibitor Kazal type 5)

Set: Meesmann corneal dystrophy ORPHA:98954
